Organism: Homo sapiens
Source: DSigDB
Evidence: Therapeutic Target Database

Inhibitor (7):
PRKCA PRKCB PRKCD PRKCE PRKCG PRKCQ PRKCZ

Compound: CHEMBL538718
